Organism: Homo sapiens
Source: ChEA3 tissue library, upper GI
Content: genes co-expressed with the factor in samples of this tissue

Co-expressed genes (300):
FAM169A, RP11-1012A1.4, PHB1P18, RP11-390F4.2, FAM185BP, SUMO1P4, RP11-629B11.4, CTC-559E9.2, RP5-824H1.1, RP11-391L3.5, RP11-234B24.5, PRRX2, RP11-462L8.2, TADA1, RAB6C-AS1, TMPOP2, CCAR2, XCL1, CTC-435M10.3, PRAG1, SLC1A5, FTOP1, FZD6, FOXK2, AP000662.9,
RPS4XP13, RP11-393N4.2, BNIP3P33, SETP2, RP11-408E1.1, PCDHAC2, CDAN1, RCC2, BAZ2A, SEC16A, HACD2, MTDH, PITRM1, IRAK1, PEX14, INPPL1, DAB2IP, LAMA5, OR6K1P, PLCG1, AGPS, FAM220A, GLE1, RPSAP13, PLPP6,
SART1, RAPGEF1, SUPT20HL2, PRPF19, RP1-6P5.2, HELZ2, SPIN2A, RPL4P6, RNF121, RALGAPB, DLST, XPO6, RP11-763B22.11, SOX1, AC097713.5, SSTR3, PRRC2A, CELSR2, ST13P6, KIF13A, KIT, SLC7A1, ILRUN, MFN2, WDR6,
ZC3H7B, TRRAP, ITGB4, NDST1, NKX2-8, NDOR1, UBFD1, ESRP2, FAM168B, RP11-829H16.2, GTF2IP4, TCF20, EPB41L1, GANAB, A4GALT, FASN, TFE3, TECPR2, BMAL1, LRRC70, ALDOA, GSR, HDAC10, PRNP, PDK3,
GSS, CAMSAP1, CNOT1, LRPPRC, RITA1, CORO1C, SCAP, LRRC41, MICALL1, SLC3A2, NAB1, SULF2, SMG5, SH2D5, PSME3, ADCY7, CCDC71, ATP1A1, RPL18P13, FOXE1, NELFB, MLF2, AP1B1, EIF4G1, VDR,
CNOT11, PCK2, MMP14, ARF3, ATP13A2, SIN3B, MTSS2, SRCAP, RP11-409K15.1, ARTN, PRELID3B, USP18, TEX261, COL17A1, RPL4P5, LETM1, TRPV4, VANGL1, POM121, SORBS3, SNRPB, RPL4, EIF3C, B4GALT2, RP11-262H14.5,
NRM, BNC1, TDRD7, CTNNBL1, SUMF2, LMNA, RP11-307E17.11, DHRS2, APH1A, RPL29P7, RP11-274B21.4, DESI1, SDSL, RINT1, AGRN, GEMIN4, RGS20, FGFR3, MYBBP1A, RP11-343C2.11, DHTKD1, TAOK2, TSSK6, FAM53A, RPS10P20,
NAA80, HSFX1, IPPK, PTP4A3, SUPT6H, SNX9, LMTK1, RPN2, TP53TG5, RBCK1, ABCC4, THSD1, RPS8P3, EGFR, SPR, ZNF219, EIF4G2, ALG1L6P, MEN1, TNK1, JAG1, GCN1, SACK1H, EIF4H, IDE,
RAB7A, ATRN, POLR2A, UBR1, IARS2, EIF4EBP2, SPINT1, SCD, TEPSIN, AMBRA1, ANKRD52, RP11-846F4.6, AQR, SMPD4, ARHGAP23, TSSK5P, IFNAR1, ECPAS, HSPA5, SNX12, TUFM, RPL7A, GBF1, NHSL3, SCRN1,
SCFD2, DUSP5P1, NECTIN1, RP4-730K3.3, CAPN1, CTSH, ZNF628, WNT7B, ACTN4, SSTR5, SEPTIN9, PAX7, MZF1, CH25H, TMEM164, RPS4XP10, SBF1, AC090945.1, HNRNPUL2-BSCL2, SCAF8, PKDREJ, IARS1, CLSTN1, BRME1, WNT3A,
EMX1, AJUBA, TES, AKR1C4, EIF3B, PKM, TSSC2, GEMIN8P4, BLTP2, SEC61A1, SLC8B1, RP11-565P22.6, B4GALT5, CTB-63M22.1, RP11-598P20.3, TNFRSF10A, TRAFD1, WDR4, CDC25B, VAX2, RP11-5P18.10, PDIA3, TIGD3, UGT1A3, BTBD18,
PLXNA1, RP5-961K14.1, MYOF, ULBP3, CS, LRP10, ZNF512B, SACK1D, BORA, PTBP1, ABCA2, LSS, ITGA6, PCDHB5, ZXDC, PPIAL4A, CCNYL1, UBE3C, MTX1LP, HMGA1, NEK2P4, AARS1, YWHAG, ABTB2, ATXN2L

Transcription factor: ZNF687 (zinc finger protein 687)
